Organism: Mus musculus
Source: DoRothEA, low-confidence levels D and E
Confidence scale: A (highest, curated) to E (lowest, predicted from motifs or co-expression)

Confidence E, positive mode of regulation (19):
Myb, Ugt8a, Hoxb5, Hoxb8, Serpina7, Hoxa6, Foxa3, Chp2, Ncam1, Hoxb7, Dmrt3, Emcn, Hoxb6, Hoxa9, Slco1b2, Myod1, Adam30, Ms4a8a, Hoxa13

Transcription factor: Hoxb9 (homeobox B9)
